NONMMUG020676
Mus musculus, miEAA, NPInter precursor

microRNAs (13):
- mmu-mir-122
- mmu-mir-125a
- mmu-mir-125b-1
- mmu-mir-132
- mmu-mir-148a
- mmu-mir-148b
- mmu-mir-152
- mmu-mir-212
- mmu-mir-214
- mmu-mir-27a
- mmu-mir-27b
- mmu-mir-34a
- mmu-mir-375
